Organism: Homo sapiens
Source: Harmonizome dataset Tabula Sapiens Gene-Cell Associations
Set type: cell type
Association: gene-cell type associations by differential expression of gene across cell types
Measurement: gene expression by RNA-seq

Genes (100):
- TTN (titin)
- KLK1 (kallikrein 1)
- CSTB (cystatin B)
- SLC25A4 (solute carrier family 25 member 4)
- CRYZ (crystallin zeta)
- ACP5 (acid phosphatase 5, tartrate resistant)
- AKR1B1 (aldo-keto reductase family 1 member B)
- EMC10 (ER membrane protein complex subunit 10)
- LPCAT1 (lysophosphatidylcholine acyltransferase 1)
- PEG10 (paternally expressed 10)
- GCHFR (GTP cyclohydrolase I feedback regulator)
- PPP1R12B (protein phosphatase 1 regulatory subunit 12B)
- SNTA1 (syntrophin alpha 1)
- MARCO (macrophage receptor with collagenous structure)
- C1QB (complement C1q B chain)
- FDX1 (ferredoxin 1)
- HOPX (HOP homeobox)
- GUCA1B (guanylate cyclase activator 1B)
- MDH1 (malate dehydrogenase 1)
- SC5D (sterol-C5-desaturase)
- DENND5B (DENN domain containing 5B)
- SDK2 (sidekick cell adhesion molecule 2)
- PDLIM5 (PDZ and LIM domain 5)
- SYNGR3 (synaptogyrin 3)
- CCDC141 (coiled-coil domain containing 141)
- TESC (tescalcin)
- FTL (ferritin light chain)
- S100A9 (S100 calcium binding protein A9)
- MYL9 (myosin light chain 9)
- APOE (apolipoprotein E)
- C1QA (complement C1q A chain)
- SUCLG1 (succinate-CoA ligase GDP/ADP-forming subunit alpha)
- TRIM24 (tripartite motif containing 24)
- MLF1 (myeloid leukemia factor 1)
- S100A8 (S100 calcium binding protein A8)
- FMO5 (flavin containing dimethylaniline monoxygenase 5)
- ANXA4 (annexin A4)
- CHCHD10 (coiled-coil-helix-coiled-coil-helix domain containing 10)
- PEPD (peptidase D)
- CFL2 (cofilin 2)
- DUSP4 (dual specificity phosphatase 4)
- ATP2A2 (ATPase sarcoplasmic/endoplasmic reticulum Ca2+ transporting 2)
- CTSH (cathepsin H)
- CISD1 (CDGSH iron sulfur domain 1)
- NDRG2 (NDRG family member 2)
- PGM1 (phosphoglucomutase 1)
- ANKRD36C (ankyrin repeat domain 36C)
- CHEK1 (checkpoint kinase 1)
- ACO1 (aconitase 1)
- LYVE1 (lymphatic vessel endothelial hyaluronan receptor 1)
- MBIP (MAP3K12 binding inhibitory protein 1)
- MSRA (methionine sulfoxide reductase A)
- CTSD (cathepsin D)
- C1QTNF6 (C1q and TNF related 6)
- NME4 (NME/NM23 nucleoside diphosphate kinase 4)
- LDHB (lactate dehydrogenase B)
- MSMO1 (methylsterol monooxygenase 1)
- CA2 (carbonic anhydrase 2)
- ACADSB (acyl-CoA dehydrogenase short/branched chain)
- BZW2 (basic leucine zipper and W2 domains 2)
- PHPT1 (phosphohistidine phosphatase 1)
- STAG3 (STAG3 cohesin complex component)
- ECHS1 (enoyl-CoA hydratase, short chain 1)
- ALDH6A1 (aldehyde dehydrogenase 6 family member A1)
- AGL (amylo-alpha-1,6-glucosidase and 4-alpha-glucanotransferase)
- PRDX2 (peroxiredoxin 2)
- SH3YL1 (SH3 and SYLF domain containing 1)
- BANK1 (B cell scaffold protein with ankyrin repeats 1)
- ACAA2 (acetyl-CoA acyltransferase 2)
- GNG5 (G protein subunit gamma 5)
- ADAMTS6 (ADAM metallopeptidase with thrombospondin type 1 motif 6)
- CTSS (cathepsin S)
- INAFM2 (InaF motif containing 2)
- RSPH1 (radial spoke head component 1)
- F13A1 (coagulation factor XIII A chain)
- USP13 (ubiquitin specific peptidase 13)
- COX7B (cytochrome c oxidase subunit 7B)
- HLA-DRA (major histocompatibility complex, class II, DR alpha)
- HLA-DMA (major histocompatibility complex, class II, DM alpha)
- CYSTM1 (cysteine rich transmembrane module containing 1)
- MZB1 (marginal zone B and B1 cell specific protein)
- ZNF280B (zinc finger protein 280B)
- MAGED2 (MAGE family member D2)
- FASTKD1 (FASTK mitochondrial RNA regulator 1)
- SNRPN (small nuclear ribonucleoprotein polypeptide N)
- BEX4 (brain expressed X-linked 4)
- COA1 (cytochrome c oxidase assembly factor 1)
- TYROBP (transmembrane immune signaling adaptor TYROBP)
- ZMYM3 (zinc finger MYM-type containing 3)
- AIM2 (absent in melanoma 2)
- EIF1AY (eukaryotic translation initiation factor 1A Y-linked)
- RAB29 (RAB29, member RAS oncogene family)
- NDUFS6 (NADH:ubiquinone oxidoreductase subunit S6)
- FOLR2 (folate receptor beta)
- CTSZ (cathepsin Z)
- IMMP1L (inner mitochondrial membrane peptidase subunit 1)
- FGR (FGR proto-oncogene, Src family tyrosine kinase)
- NPC2 (NPC intracellular cholesterol transporter 2)
- PLTP (phospholipid transfer protein)
- SNX10 (sorting nexin 10)

Gene set: Vasculature-b cell
b cell from vasculature associated with CL_0000236 (Tabula Sapiens)
